Phenotype: preweaning lethality, complete penetrance (part 1 of 5)
Species: Mus musculus
Database: Mouse Genome Informatics, Mammalian Phenotype annotations of single-gene genotypes
Description: death of all organisms of a given genotype in a population between fertilization and weaning age (Mus: approximately 3-4 weeks of age)
Identifier: MP:0011100
Synonyms: complete preweaning lethality
Parent terms: is a preweaning lethality
Child terms with annotated genes: prenatal lethality, complete penetrance (1928); lethality during fetal growth through weaning, complete penetrance (1342)
Further genes annotated only to more specific terms: 1886

Genes whose perturbation gives this phenotype (2191):
- Snx3: Snx3<tm1.1(KOMP)Vlcg>/Snx3<tm1.1(KOMP)Vlcg>
- Strn3: Strn3<tm1b(KOMP)Wtsi>/Strn3<tm1b(KOMP)Wtsi>
- Urb1: Urb1<em1(IMPC)Bay>/Urb1<em1(IMPC)Bay>
- Fgf15 (fibroblast growth factor 15): Fgf15<tm1.1(KOMP)Vlcg>/Fgf15<tm1.1(KOMP)Vlcg>
- Lztr1: Lztr1<tm1a(EUCOMM)Wtsi>/Lztr1<tm1a(EUCOMM)Wtsi>
- Dmxl1: Dmxl1<em1(IMPC)Bay>/Dmxl1<em1(IMPC)Bay>
- Septin11: Septin11<em1(IMPC)Tcp>/Septin11<em1(IMPC)Tcp>
- Cluh: Cluh<em1(IMPC)Ccpcz>/Cluh<em1(IMPC)Ccpcz>
- Gmps: Gmps<em1(IMPC)Tcp>/Gmps<em1(IMPC)Tcp>
- Ccdc39: Ccdc39<tm2b(KOMP)Wtsi>/Ccdc39<tm2b(KOMP)Wtsi>
- Slc22a5: Slc22a5<em1(IMPC)Bay>/Slc22a5<em1(IMPC)Bay>
- U2af1: U2af1<em1(IMPC)J>/U2af1<em1(IMPC)J>
- Actl6a: Actl6a<em1(IMPC)J>/Actl6a<em1(IMPC)J>
- Plec: Plec<em1(IMPC)Bay>/Plec<em1(IMPC)Bay>
- Ppfia1 (protein tyrosine phosphatase, receptor type, f polypeptide (PTPRF), interacting protein (liprin), alpha 1): Ppfia1<em1(IMPC)J>/Ppfia1<em1(IMPC)J>
- Mims1: Fam210a<tm1b(EUCOMM)Wtsi>/Fam210a<tm1b(EUCOMM)Wtsi>
- Atp2a2: Atp2a2<tm1b(EUCOMM)Hmgu>/Atp2a2<tm1b(EUCOMM)Hmgu>
- Orc3: Orc3<tm1a(EUCOMM)Wtsi>/Orc3<tm1a(EUCOMM)Wtsi>
- Ppp1r11: Ppp1r11<em1(IMPC)J>/Ppp1r11<em1(IMPC)J>
- Rexo2: Rexo2<tm1b(EUCOMM)Wtsi>/Rexo2<tm1b(EUCOMM)Wtsi>
- Gldc: Gldc<tm1a(EUCOMM)Wtsi>/Gldc<tm1a(EUCOMM)Wtsi>
- Exoc1: Exoc1<em1(IMPC)Mbp>/Exoc1<em1(IMPC)Mbp>
- Dapk3: Dapk3<tm1b(EUCOMM)Hmgu>/Dapk3<tm1b(EUCOMM)Hmgu>
- Cnn1: Cnn1<tm1.1Jomm>/Cnn1<tm1.1Jomm> PMID:21817093
- Gtpbp4 (GTP binding protein 4): Gtpbp4<em1(IMPC)Tcp>/Gtpbp4<em1(IMPC)Tcp>
- Arid3a: Arid3a<tm1b(KOMP)Wtsi>/Arid3a<tm1b(KOMP)Wtsi>
- Vrk1: Vrk1<em1(IMPC)Mbp>/Vrk1<em1(IMPC)Mbp>
- Cecr2: Cecr2<tm2b(EUCOMM)Hmgu>/Cecr2<tm2b(EUCOMM)Hmgu>
- Gpn1: Gpn1<em1(IMPC)J>/Gpn1<em1(IMPC)J>
- Rab21: Rab21<tm1b(KOMP)Wtsi>/Rab21<tm1b(KOMP)Wtsi>
- Itga3: Itga3<em1(IMPC)Mbp>/Itga3<em1(IMPC)Mbp>
- Rnmt: Rnmt<tm1b(KOMP)Mbp>/Rnmt<tm1b(KOMP)Mbp>
- S100a6: S100a6<tm1b(KOMP)Wtsi>/S100a6<tm1b(KOMP)Wtsi>
- Chst11: Chst11<tm1a(KOMP)Wtsi>/Chst11<tm1a(KOMP)Wtsi>
- Taok1: Taok1<em1(IMPC)Tcp>/Taok1<em1(IMPC)Tcp>
- Ttc7: Ttc7<em1(IMPC)J>/Ttc7<em1(IMPC)J>
- Crcp: Crcp<em1(IMPC)J>/Crcp<em1(IMPC)J>
- Gapvd1: Gapvd1<em1(IMPC)Mbp>/Gapvd1<em1(IMPC)Mbp>
- Mllt3: Mllt3<tm1b(EUCOMM)Hmgu>/Mllt3<tm1b(EUCOMM)Hmgu>
- Etfdh: Etfdh<tm1b(EUCOMM)Hmgu>/Etfdh<tm1b(EUCOMM)Hmgu>
- Ube2i: Ube2i<em1(IMPC)J>/Ube2i<em1(IMPC)J>
- Ndufs1: Ndufs1<tm1b(EUCOMM)Hmgu>/Ndufs1<tm1b(EUCOMM)Hmgu>
- Camsap1: Camsap1<em1(IMPC)J>/Camsap1<em1(IMPC)J>
- Lonp1: Lonp1<tm1b(EUCOMM)Hmgu>/Lonp1<tm1b(EUCOMM)Hmgu>
- Ptov1: Ptov1<em1(IMPC)Bay>/Ptov1<em1(IMPC)Bay>
- Dync2h1: Dync2h1<em1(IMPC)Rbrc>/Dync2h1<em1(IMPC)Rbrc>
- Mycbp2: Mycbp2<em1(IMPC)Mbp>/Mycbp2<em1(IMPC)Mbp>
- Clec16a: Clec16a<em1(IMPC)J>/Clec16a<em1(IMPC)J>
- Mrap (melanocortin 2 receptor accessory protein): Mrap<em1(IMPC)Tcp>/Mrap<em1(IMPC)Tcp>
- Pigm: Pigm<tm1.1(KOMP)Vlcg>/Pigm<tm1.1(KOMP)Vlcg>
- Wrap53: Wrap53<tm1b(EUCOMM)Wtsi>/Wrap53<tm1b(EUCOMM)Wtsi>
- Mrpl3: Mrpl3<em1(IMPC)J>/Mrpl3<em1(IMPC)J>
- Tek: Tek<tm1b(EUCOMM)Hmgu>/Tek<tm1b(EUCOMM)Hmgu>
- Wdhd1 (WD repeat and HMG-box DNA binding protein 1): Wdhd1<em1(IMPC)Bay>/Wdhd1<em1(IMPC)Bay>; Wdhd1<em1(IMPC)Rbrc>/Wdhd1<em1(IMPC)Rbrc>
- Tonsl: Tonsl<em1(IMPC)Bay>/Tonsl<em1(IMPC)Bay>; Tonsl<em2(IMPC)Bay>/Tonsl<em2(IMPC)Bay>
- Xylt1: Xylt1<em1(IMPC)J>/Xylt1<em1(IMPC)J>
- Pdss1 (prenyl (solanesyl) diphosphate synthase, subunit 1): Pdss1<em1(IMPC)Mbp>/Pdss1<em1(IMPC)Mbp>
- Mrps5: Mrps5<tm1b(EUCOMM)Wtsi>/Mrps5<tm1b(EUCOMM)Wtsi>
- Ddx24: Ddx24<em1(IMPC)Mbp>/Ddx24<em1(IMPC)Mbp>
- Ikbkg: Ikbkg<tm1.1Dwat>/Y PMID:23871670
- Saa3: Saa3<l7R3-1R>/Saa3<l7R3-1R> PMID:11792855; Saa3<l7R3-2R>/Saa3<l7R3-2R> PMID:11792855
- Eif5b: Eif5b<em1(IMPC)J>/Eif5b<em1(IMPC)J>
- Gigyf1: Gigyf1<em1(IMPC)Bay>/Gigyf1<em1(IMPC)Bay>
- Slc38a3: Slc38a3<em1(IMPC)Bay>/Slc38a3<em1(IMPC)Bay>
- Katnb1: Katnb1<tm1b(EUCOMM)Hmgu>/Katnb1<tm1b(EUCOMM)Hmgu>
- Taf5: Taf5<em1(IMPC)J>/Taf5<em1(IMPC)J>
- Aco2: Aco2<em1(IMPC)J>/Aco2<em1(IMPC)J>
- Aldh18a1: Aldh18a1<tm1a(KOMP)Wtsi>/Aldh18a1<tm1a(KOMP)Wtsi> PMID:25340873
- Ifng: Ifng<tm1.1(KOMP)Vlcg>/Ifng<tm1.1(KOMP)Vlcg>
- Nans: Nans<em1(IMPC)Tcp>/Nans<em1(IMPC)Tcp>
- Fitm2: Fitm2<tm1.1(KOMP)Vlcg>/Fitm2<tm1.1(KOMP)Vlcg>
- Utp18: Utp18<em1(IMPC)J>/Utp18<em1(IMPC)J>
- Orc1: Orc1<tm1b(KOMP)Wtsi>/Orc1<tm1b(KOMP)Wtsi>; Orc1<tm1a(KOMP)Wtsi>/Orc1<tm1a(KOMP)Wtsi>
- Pfn1: Pfn1<tm1a(EUCOMM)Wtsi>/Pfn1<tm1a(EUCOMM)Wtsi>
- Dhps: Dhps<tm2a(EUCOMM)Wtsi>/Dhps<tm2a(EUCOMM)Wtsi>
- Dnmt3b: Dnmt3b<em1(IMPC)Mbp>/Dnmt3b<em1(IMPC)Mbp>
- Bms1: Bms1<tm1b(EUCOMM)Hmgu>/Bms1<tm1b(EUCOMM)Hmgu>
- Ssr2: Ssr2<tm1b(EUCOMM)Wtsi>/Ssr2<tm1b(EUCOMM)Wtsi> PMID:29539633
- Ly6l: Ly6l<em1(IMPC)Tcp>/Ly6l<em1(IMPC)Tcp>
- Tmem131: Tmem131<em1(IMPC)J>/Tmem131<em1(IMPC)J>
- Farsa: Farsa<tm2a(EUCOMM)Wtsi>/Farsa<tm2a(EUCOMM)Wtsi>
- Cox15: Cox15<tm1.1(KOMP)Vlcg>/Cox15<tm1.1(KOMP)Vlcg>
- Hyls1: Hyls1<em1(IMPC)Tcp>/Hyls1<em1(IMPC)Tcp>
- Slx4: Slx4<tm1.2Jrou>/Slx4<tm1.2Jrou> PMID:24076219
- Polr3d: Polr3d<em1(IMPC)Tcp>/Polr3d<em1(IMPC)Tcp>
- Cst6: Cst6<em1(IMPC)Ccpcz>/Cst6<em1(IMPC)Ccpcz>
- Hmgcs1: Hmgcs1<em1(IMPC)J>/Hmgcs1<em1(IMPC)J>
- Sass6: Sass6<em1(IMPC)Bay>/Sass6<em1(IMPC)Bay>
- Senp1: Senp1<em1(IMPC)H>/Senp1<em1(IMPC)H>
- Snapc2: Snapc2<em1(IMPC)J>/Snapc2<em1(IMPC)J>
- Elp4: Elp4<em1(IMPC)Bay>/Elp4<em1(IMPC)Bay>; Elp4<em1(IMPC)Tcp>/Elp4<em1(IMPC)Tcp>
- Fntb: Fntb<tm1b(EUCOMM)Hmgu>/Fntb<tm1b(EUCOMM)Hmgu>
- Nkapd1: Nkapd1<em1(IMPC)Mbp>/Nkapd1<em1(IMPC)Mbp>
- Raf1: Raf1<tm1b(EUCOMM)Wtsi>/Raf1<tm1b(EUCOMM)Wtsi>
- Sap18 (Sin3A-associated polypeptide 18): Sap18<em1(IMPC)J>/Sap18<em1(IMPC)J>
- Slc7a5: Slc7a5<tm1Lex>/Slc7a5<tm1Lex>; Slc7a5<em1(IMPC)H>/Slc7a5<em1(IMPC)H>
- Dlat: Dlat<em1(IMPC)J>/Dlat<em1(IMPC)J>
- Coq4: Coq4<tm1a(EUCOMM)Wtsi>/Coq4<tm1a(EUCOMM)Wtsi>
- Ankfy1: Ankfy1<tm1b(KOMP)Mbp>/Ankfy1<tm1b(KOMP)Mbp>
- Cpox: Cpox<em1(IMPC)Bay>/Cpox<em1(IMPC)Bay>
- Cdca5: Cdca5<tm1.1(KOMP)Vlcg>/Cdca5<tm1.1(KOMP)Vlcg>
- Arpc3: Arpc3<tm1a(EUCOMM)Wtsi>/Arpc3<tm1a(EUCOMM)Wtsi>
- Zfp236: Zfp236<em1(IMPC)Mbp>/Zfp236<em1(IMPC)Mbp>
- Atp6v1a: Atp6v1a<em1(IMPC)Bay>/Atp6v1a<em1(IMPC)Bay>
- Supt3: Supt3<tm1a(EUCOMM)Hmgu>/Supt3<tm1a(EUCOMM)Hmgu>
- Rab2a: Rab2a<em2(IMPC)Tcp>/Rab2a<em2(IMPC)Tcp>
- Prdm1: Prdm1<em1(IMPC)Bay>/Prdm1<em1(IMPC)Bay>
- Rnaseh2a: Rnaseh2a<em1(IMPC)Tcp>/Rnaseh2a<em1(IMPC)Tcp>
- Vps11: Vps11<em1(IMPC)Rbrc>/Vps11<em1(IMPC)Rbrc>
- Pfkl: Pfkl<tm1a(EUCOMM)Wtsi>/Pfkl<tm1a(EUCOMM)Wtsi> PMID:25340873
- Atp7a: Atp7a<Mo-12H>/Y; Atp7a<Mo-5J>/Y
- Hnf4a: Hnf4a<tm1Gonz>/Hnf4a<tm1Gonz> PMID:11158324; Hnf4a<tm1.2Gonz>/Hnf4a<tm1.2Gonz> PMID:11158324
- Ptma: Ptma<tm1.1(KOMP)Vlcg>/Ptma<tm1.1(KOMP)Vlcg>
- F10 (coagulation factor X): F10<tm1b(EUCOMM)Hmgu>/F10<tm1b(EUCOMM)Hmgu>
- Rrm2: Rrm2<tm1b(KOMP)Wtsi>/Rrm2<tm1b(KOMP)Wtsi>
- Ccdc174: Ccdc174<em1(IMPC)Bay>/Ccdc174<em1(IMPC)Bay>
- Ticrr: Ticrr<em1(IMPC)Bay>/Ticrr<em1(IMPC)Bay>
- Fzr1: Fzr1<tm1.1(KOMP)Vlcg>/Fzr1<tm1.1(KOMP)Vlcg>
- l11Jus26: l11Jus26/l11Jus26 PMID:12955145
- Atad3a: Atad3a<tm1a(KOMP)Wtsi>/Atad3a<tm1a(KOMP)Wtsi>
- Th: Th<em1(IMPC)H>/Th<em1(IMPC)H>
- Satb2: Satb2<tm1b(KOMP)Wtsi>/Satb2<tm1b(KOMP)Wtsi>; Satb2<em3(IMPC)Tcp>/Satb2<em3(IMPC)Tcp>
- Ccdc32: Ccdc32<em1(IMPC)J>/Ccdc32<em1(IMPC)J>
- Plod3: Plod3<tm1.1(KOMP)Wtsi>/Plod3<tm1.1(KOMP)Wtsi>
- Cdkn1c: Cdkn1c<tm1.1(KOMP)Vlcg>/Cdkn1c<tm1.1(KOMP)Vlcg>
- Coa5: Coa5<tm1b(KOMP)Wtsi>/Coa5<tm1b(KOMP)Wtsi>
- Ppp1r21: Ppp1r21<em1(IMPC)Bay>/Ppp1r21<em1(IMPC)Bay>
- Asb2: Asb2<tm2b(KOMP)Wtsi>/Asb2<tm2b(KOMP)Wtsi>
- Vgll4: Vgll4<tm1b(EUCOMM)Hmgu>/Vgll4<tm1b(EUCOMM)Hmgu>
- Sufu: Sufu<tm1b(KOMP)Wtsi>/Sufu<tm1b(KOMP)Wtsi>
- Fst: Fst<em1(IMPC)Wtsi>/Fst<em1(IMPC)Wtsi>
- Katnal1: Katnal1<em1(IMPC)Tcp>/Katnal1<em1(IMPC)Tcp>
- Srfbp1: Srfbp1<em1(IMPC)J>/Srfbp1<em1(IMPC)J>
- Ndrg3: Ndrg3<Gt(OST12106)Lex>/Ndrg3<Gt(OST12106)Lex>; Ndrg3<em1(IMPC)Mbp>/Ndrg3<em1(IMPC)Mbp>
- Dicer1: Dicer1<tm1b(EUCOMM)Wtsi>/Dicer1<tm1b(EUCOMM)Wtsi>
- Fth1: Fth1<tm1.1(KOMP)Vlcg>/Fth1<tm1.1(KOMP)Vlcg>
- Hesx1: Hesx1<em1(IMPC)J>/Hesx1<em1(IMPC)J>
- Med20: Med20<em1(IMPC)J>/Med20<em1(IMPC)J>
- Hmg20a: Hmg20a<em1(IMPC)J>/Hmg20a<em1(IMPC)J>
- Eid2b: Eid2b<em1(IMPC)J>/Eid2b<em1(IMPC)J>
- Eif4e: Eif4e<tm1b(EUCOMM)Hmgu>/Eif4e<tm1b(EUCOMM)Hmgu>
- Prc1: Prc1<tm1b(EUCOMM)Hmgu>/Prc1<tm1b(EUCOMM)Hmgu>
- Bag3: Bag3<tm1b(EUCOMM)Hmgu>/Bag3<tm1b(EUCOMM)Hmgu>; Bag3<tm1b(EUCOMM)Hmgu>/Bag3<tm1b(EUCOMM)Hmgu> PMID:28737513
- Abca1 (ATP-binding cassette, sub-family A member 1): Abca1<tm1b(EUCOMM)Hmgu>/Abca1<tm1b(EUCOMM)Hmgu>
- Mdh2: Mdh2<em1(IMPC)Bay>/Mdh2<em1(IMPC)Bay>
- Gsk3b: Gsk3b<tm1Dgen>/Gsk3b<tm1Dgen>
- Gtf2e2: Gtf2e2<tm1b(EUCOMM)Wtsi>/Gtf2e2<tm1b(EUCOMM)Wtsi>
- Atg14: Atg14<em1(IMPC)Mbp>/Atg14<em1(IMPC)Mbp>
- Slu7 (SLU7 splicing factor homolog (S. cerevisiae)): Slu7<tm1a(KOMP)Wtsi>/Slu7<tm1a(KOMP)Wtsi>
- Dnaaf2: Dnaaf2<tm1.1(KOMP)Vlcg>/Dnaaf2<tm1.1(KOMP)Vlcg>
- l4Jus6: l4Jus6/l4Jus6
- Paics: Paics<em1(IMPC)Mbp>/Paics<em1(IMPC)Mbp>
- Lemd2: Lemd2<em1(IMPC)Bay>/Lemd2<em1(IMPC)Bay>
- Pfdn2: Pfdn2<em1(IMPC)Bay>/Pfdn2<em1(IMPC)Bay>
- Myh8 (myosin, heavy polypeptide 8, skeletal muscle, perinatal): Myh8<em1(IMPC)Tcp>/Myh8<em1(IMPC)Tcp>
- Dnajc8: Dnajc8<tm1b(KOMP)Wtsi>/Dnajc8<tm1b(KOMP)Wtsi>
- Cyp3a41b: Cyp3a41b<tm1b(KOMP)Wtsi>/Cyp3a41b<tm1b(KOMP)Wtsi>
- Degs1: Degs1<em1(IMPC)Mbp>/Degs1<em1(IMPC)Mbp>
- Psmd6: Psmd6<em1(IMPC)J>/Psmd6<em1(IMPC)J>
- Naa25: Naa25<em1(IMPC)Tcp>/Naa25<em1(IMPC)Tcp>
- Tmem161b: Tmem161b<Gt(OST389140)Lex>/Tmem161b<Gt(OST389140)Lex>; Tmem161b<tm2b(EUCOMM)Hmgu>/Tmem161b<tm2b(EUCOMM)Hmgu>
- Emc4: Emc4<tm1(KOMP)Wtsi>/Emc4<tm1(KOMP)Wtsi>
- Ctu2: Ctu2<tm1(KOMP)Wtsi>/Ctu2<tm1(KOMP)Wtsi>
- Rasa1: Rasa1<tm1b(EUCOMM)Hmgu>/Rasa1<tm1b(EUCOMM)Hmgu>
- Cdk20: Cdk20<em1(IMPC)Bay>/Cdk20<em1(IMPC)Bay>
- Sdhaf2: Sdhaf2<em1(IMPC)J>/Sdhaf2<em1(IMPC)J>
- Cdc20: Cdc20<tm1.1(KOMP)Vlcg>/Cdc20<tm1.1(KOMP)Vlcg>
- Ercc5: Ercc5<tm2b(EUCOMM)Hmgu>/Ercc5<tm2b(EUCOMM)Hmgu>
- Rad9a (RAD9 checkpoint clamp component A): Rad9a<tm1.1(KOMP)Wtsi>/Rad9a<tm1.1(KOMP)Wtsi>
- Map3k7: Map3k7<tm1b(EUCOMM)Wtsi>/Map3k7<tm1b(EUCOMM)Wtsi>
- Mrpl58: Mrpl58<tm1b(EUCOMM)Hmgu>/Mrpl58<tm1b(EUCOMM)Hmgu>
- Wasf2: Wasf2<Gt(OST91942)Lex>/Wasf2<Gt(OST91942)Lex>; Wasf2<em1(IMPC)Rbrc>/Wasf2<em1(IMPC)Rbrc>
- Svep1: Svep1<tm1b(EUCOMM)Hmgu>/Svep1<tm1b(EUCOMM)Hmgu>; Svep1<tm1b(EUCOMM)Hmgu>/Svep1<tm1b(EUCOMM)Hmgu> PMID:27892606
- Smc5: Smc5<tm1b(KOMP)Wtsi>/Smc5<tm1b(KOMP)Wtsi>
- Erbb2: Erbb2<tm1b(EUCOMM)Hmgu>/Erbb2<tm1b(EUCOMM)Hmgu>
- Tmem132e: Tmem132e<em1(IMPC)Kmpc>/Tmem132e<em1(IMPC)Kmpc>
- Nop10: Nop10<tm1.1(KOMP)Vlcg>/Nop10<tm1.1(KOMP)Vlcg>
- Chd1: Chd1<tm1b(KOMP)Wtsi>/Chd1<tm1b(KOMP)Wtsi>
- Cops8 (COP9 signalosome subunit 8): Cops8<em1(IMPC)Ccpcz>/Cops8<em1(IMPC)Ccpcz>
- Fnta: Fnta<tm1b(KOMP)Wtsi>/Fnta<tm1b(KOMP)Wtsi>
- Rab5c: Rab5c<tm1a(EUCOMM)Wtsi>/Rab5c<tm1a(EUCOMM)Wtsi>
- Dpp9: Dpp9<tm1b(EUCOMM)Hmgu>/Dpp9<tm1b(EUCOMM)Hmgu>
- Map2k7 (mitogen-activated protein kinase kinase 7): Map2k7<tm1a(EUCOMM)Wtsi>/Map2k7<tm1a(EUCOMM)Wtsi>
- Ift88 (intraflagellar transport 88): Ift88<tm1.1(KOMP)Vlcg>/Ift88<tm1.1(KOMP)Vlcg>
- Atp5f1d: Atp5f1d<em1(IMPC)Bay>/Atp5f1d<em1(IMPC)Bay>
- Lama1: Lama1<tm2b(EUCOMM)Hmgu>/Lama1<tm2b(EUCOMM)Hmgu>
- Tnni3 (troponin I, cardiac 3): Tnni3<tm1Jdp>/Tnni3<tm1Jdp> PMID:22086914
- Coa6: Coa6<em1(IMPC)Ccpcz>/Coa6<em1(IMPC)Ccpcz>
- Calu: Calu<em1(IMPC)Tcp>/Calu<em1(IMPC)Tcp>
- Elavl1: Elavl1<tm1.1Thla>/Elavl1<tm1.1Thla> PMID:19884656; Elavl1<tm1b(EUCOMM)Hmgu>/Elavl1<tm1b(EUCOMM)Hmgu>
- Gpx4: Gpx4<tm1.1(KOMP)Vlcg>/Gpx4<tm1.1(KOMP)Vlcg>
- Stx18: Stx18<tm2b(KOMP)Wtsi>/Stx18<tm2b(KOMP)Wtsi>
- Klhl14 (kelch-like 14): Klhl14<tm1.1Jyw>/Klhl14<tm1.1Jyw> PMID:29939266
- Hpgd: Hpgd<tm1b(EUCOMM)Hmgu>/Hpgd<tm1b(EUCOMM)Hmgu>
- Gne: Gne<em1(IMPC)Mbp>/Gne<em1(IMPC)Mbp>
- Nup155: Nup155<em1(IMPC)Mbp>/Nup155<em1(IMPC)Mbp>
- Smarca5: Smarca5<MommeD4>/Smarca5<MommeD4> PMID:15890782
- Zfp622: Zfp622<em1(IMPC)J>/Zfp622<em1(IMPC)J>
- Eif4g2: Eif4g2<tm1b(KOMP)Wtsi>/Eif4g2<tm1b(KOMP)Wtsi>
- Psmd2: Psmd2<em1(IMPC)J>/Psmd2<em1(IMPC)J>
- Pygo2: Pygo2<tm1b(EUCOMM)Wtsi>/Pygo2<tm1b(EUCOMM)Wtsi>
- Myo18b: Myo18b<em2(IMPC)Ics>/Myo18b<em2(IMPC)Ics>
- Map7d1: Map7d1<em1(IMPC)J>/Map7d1<em1(IMPC)J>
- Tnni1: Tnni1<tm3b(EUCOMM)Hmgu>/Tnni1<tm3b(EUCOMM)Hmgu>
- Cps1: Cps1<em1(IMPC)H>/Cps1<em1(IMPC)H>
- B9d2: B9d2<tm1a(EUCOMM)Wtsi>/B9d2<tm1a(EUCOMM)Wtsi>
- Lemd3: Lemd3<em1(IMPC)Bay>/Lemd3<em1(IMPC)Bay>
- Rbm33: Rbm33<tm1b(EUCOMM)Wtsi>/Rbm33<tm1b(EUCOMM)Wtsi>
- Ccnb1: Ccnb1<tm1b(KOMP)Wtsi>/Ccnb1<tm1b(KOMP)Wtsi>
- Polr1g: Polr1g<tm1b(KOMP)Wtsi>/Polr1g<tm1b(KOMP)Wtsi>
- Rb1cc1: Rb1cc1<em1(IMPC)Mbp>/Rb1cc1<em1(IMPC)Mbp>
- Ddx54 (DEAD box helicase 54): Ddx54<tm1.1(KOMP)Vlcg>/Ddx54<tm1.1(KOMP)Vlcg>
- Sec16a (SEC16 homolog A, endoplasmic reticulum export factor): Sec16a<em1(IMPC)Bay>/Sec16a<em1(IMPC)Bay>
- Ncoa5: Ncoa5<tm1.1(KOMP)Mbp>/Ncoa5<tm1.1(KOMP)Mbp>
- Mmab: Mmab<em1(IMPC)Hmgu>/Mmab<em1(IMPC)Hmgu>
- Cox4i1: Cox4i1<tm1.1(KOMP)Vlcg>/Cox4i1<tm1.1(KOMP)Vlcg>
- Nadk: Nadk<em2(IMPC)Bay>/Nadk<em2(IMPC)Bay>
- Synpo2 (synaptopodin 2): Synpo2<tm1b(EUCOMM)Wtsi>/Synpo2<tm1b(EUCOMM)Wtsi>
- Srprb: Srprb<tm2b(EUCOMM)Hmgu>/Srprb<tm2b(EUCOMM)Hmgu>
- Ssr1: Ssr1<em1(IMPC)Mbp>/Ssr1<em1(IMPC)Mbp>
- Mtx2: Mtx2<em1(IMPC)J>/Mtx2<em1(IMPC)J>
- Vps29: Vps29<em1(IMPC)Bay>/Vps29<em1(IMPC)Bay>
- Pgap1: Pgap1<em1(IMPC)J>/Pgap1<em1(IMPC)J>
- Irf5: Irf5<em1(IMPC)Bay>/Irf5<em1(IMPC)Bay>
- Atp6v0a1: Atp6v0a1<tm1b(EUCOMM)Hmgu>/Atp6v0a1<tm1b(EUCOMM)Hmgu>
- Rrp1: Rrp1<em1(IMPC)Bay>/Rrp1<em1(IMPC)Bay>
- Fhod3: Fhod3<em1(IMPC)Mbp>/Fhod3<em1(IMPC)Mbp>
- Ruvbl2: Ruvbl2<em1(IMPC)Bay>/Ruvbl2<em1(IMPC)Bay>
- Pgm3: Pgm3<em1(IMPC)Hmgu>/Pgm3<em1(IMPC)Hmgu>
- Mrm3: Mrm3<tm1.1(KOMP)Vlcg>/Mrm3<tm1.1(KOMP)Vlcg>
- Dhx35: Dhx35<tm1b(EUCOMM)Wtsi>/Dhx35<tm1b(EUCOMM)Wtsi>
- Foxn3: Foxn3<em1(IMPC)Bay>/Foxn3<em1(IMPC)Bay>
- Kdm5c: Kdm5c<tm1d(EUCOMM)Hmgu>/Kdm5c<tm1d(EUCOMM)Hmgu>
- Slc35a3: Slc35a3<em1(IMPC)Bay>/Slc35a3<em1(IMPC)Bay>
- Spring1: Spring1<em1(IMPC)Wtsi>/Spring1<em1(IMPC)Wtsi>
- Wdr36: Wdr36<tm1.1(KOMP)Vlcg>/Wdr36<tm1.1(KOMP)Vlcg>
- Ints8: Ints8<em1(IMPC)Tcp>/Ints8<em1(IMPC)Tcp>
- Cdk13 (cyclin dependent kinase 13): Cdk13<tm1b(EUCOMM)Hmgu>/Cdk13<tm1b(EUCOMM)Hmgu>
- Crb3: Crb3<tm1.1Bmar>/Crb3<tm1.1Bmar> PMID:24164893
- Usp5: Usp5<tm1a(EUCOMM)Hmgu>/Usp5<tm1a(EUCOMM)Hmgu>
- Rrm1: Rrm1<tm1.1(NCOM)Mfgc>/Rrm1<tm1.1(NCOM)Mfgc>
- Osbpl11: Osbpl11<tm1b(EUCOMM)Hmgu>/Osbpl11<tm1b(EUCOMM)Hmgu>
- Taf6: Taf6<tm1b(EUCOMM)Hmgu>/Taf6<tm1b(EUCOMM)Hmgu>
- Tmem63b: Tmem63b<tm1b(EUCOMM)Wtsi>/Tmem63b<tm1b(EUCOMM)Wtsi>
- Msx1: Msx1<tm1b(KOMP)Wtsi>/Msx1<tm1b(KOMP)Wtsi>
- Alg10: Alg10b<tm1.1(KOMP)Vlcg>/Alg10b<tm1.1(KOMP)Vlcg>; Alg10b<tm1(KOMP)Vlcg>/Alg10b<tm1(KOMP)Vlcg>
- Kat5 (K(lysine) acetyltransferase 5): Kat5<tm1.1(KOMP)Vlcg>/Kat5<tm1.1(KOMP)Vlcg>
- Abat: Abat<em2(IMPC)Bay>/Abat<em2(IMPC)Bay>
- Fbxw9 (F-box and WD-40 domain protein 9): Fbxw9<tm1a(EUCOMM)Wtsi>/Fbxw9<tm1a(EUCOMM)Wtsi>
- Lamtor5 (late endosomal/lysosomal adaptor, MAPK and MTOR activator 5): Lamtor5<tm1b(EUCOMM)Hmgu>/Lamtor5<tm1b(EUCOMM)Hmgu>
- Cbx4: Cbx4<tm1.1(KOMP)Vlcg>/Cbx4<tm1.1(KOMP)Vlcg>
- Gpr107: Gpr107<tm1a(KOMP)Wtsi>/Gpr107<tm1a(KOMP)Wtsi>
- Ubtf: Ubtf<tm1Tmss>/Ubtf<tm1Tmss> PMID:25121932; Ubtf<em1(IMPC)Mbp>/Ubtf<em1(IMPC)Mbp>
- Bcl11b (B cell leukemia/lymphoma 11B): Bcl11b<tm1.1(KOMP)Vlcg>/Bcl11b<tm1.1(KOMP)Vlcg>
- Afdn: Afdn<em1(IMPC)Mbp>/Afdn<em1(IMPC)Mbp>
- Mtpap: Mtpap<tm1.1(KOMP)Vlcg>/Mtpap<tm1.1(KOMP)Vlcg>
- Fam32a: Fam32a<em1(IMPC)Mbp>/Fam32a<em1(IMPC)Mbp>
- Dctn2: Dctn2<tm1b(EUCOMM)Hmgu>/Dctn2<tm1b(EUCOMM)Hmgu>
- Myef2: Myef2<tm1b(EUCOMM)Wtsi>/Myef2<tm1b(EUCOMM)Wtsi>
- Pcid2: Pcid2<em1(IMPC)Ccpcz>/Pcid2<em1(IMPC)Ccpcz>
- Nsl1: Nsl1<em1(IMPC)J>/Nsl1<em1(IMPC)J>
- Sec22b: Sec22b<tm1a(EUCOMM)Wtsi>/Sec22b<tm1a(EUCOMM)Wtsi>
- Pnn: Pnn<tm1.1(KOMP)Vlcg>/Pnn<tm1.1(KOMP)Vlcg>
- Ly6e: Ly6e<em1(IMPC)Bay>/Ly6e<em1(IMPC)Bay>
- Pgame2: Pgame2<1Neu>/Pgame2<1Neu> PMID:9096122
- Plpp7: Plpp7<em1Eno>/Plpp7<em1Eno> PMID:33514739
- Tmem38b: Tmem38b<em1(IMPC)Mbp>/Tmem38b<em1(IMPC)Mbp>
- Trp53bp2: Trp53bp2<tm1b(EUCOMM)Hmgu>/Trp53bp2<tm1b(EUCOMM)Hmgu>
- Serpina1a: Serpina1a<tm1Amgh>/Serpina1a<tm1Amgh> PMID:21574874
- Znhit2 (zinc finger, HIT domain containing 2): Znhit2<em1(IMPC)J>/Znhit2<em1(IMPC)J>
- Tmem237: Tmem237<tm1b(EUCOMM)Hmgu>/Tmem237<tm1b(EUCOMM)Hmgu>
- Faxc: Faxc<em1(IMPC)J>/Faxc<em1(IMPC)J>
- Mybl2: Mybl2<tm1.1(KOMP)Vlcg>/Mybl2<tm1.1(KOMP)Vlcg>
- Thoc1: Thoc1<em1(IMPC)Ccpcz>/Thoc1<em1(IMPC)Ccpcz>
- Trf: Trf<em1(IMPC)J>/Trf<em1(IMPC)J>; Trf<em1(IMPC)Rbrc>/Trf<em1(IMPC)Rbrc>
- Dmap1: Dmap1<tm1.1(KOMP)Vlcg>/Dmap1<tm1.1(KOMP)Vlcg>
- Rpn2: Rpn2<tm1a(EUCOMM)Wtsi>/Rpn2<tm1a(EUCOMM)Wtsi>
- Gphr: Gpr89<em1(IMPC)J>/Gpr89<em1(IMPC)J>
- Nufip2: Nufip2<em1(IMPC)J>/Nufip2<em1(IMPC)J>
- Exosc2: Exosc2<em1(IMPC)J>/Exosc2<em1(IMPC)J>
- Gnao1: Gnao1<tm1b(EUCOMM)Hmgu>/Gnao1<tm1b(EUCOMM)Hmgu>
- Foxb2: Foxb2<em1(IMPC)J>/Foxb2<em1(IMPC)J>
- Hibch: Hibch<em1(IMPC)Tcp>/Hibch<em1(IMPC)Tcp>
- Tti1: Tti1<em1(IMPC)J>/Tti1<em1(IMPC)J>
- Atp2b1: Atp2b1<tm1b(KOMP)Wtsi>/Atp2b1<tm1b(KOMP)Wtsi>
- Fbxo3: Fbxo3<em1(IMPC)J>/Fbxo3<em1(IMPC)J>
- Prss8: Prss8<tm1b(EUCOMM)Hmgu>/Prss8<tm1b(EUCOMM)Hmgu>
- Mrpl33: Mrpl33<tm1b(KOMP)Wtsi>/Mrpl33<tm1b(KOMP)Wtsi>
- Anks6: Anks6<tm1b(KOMP)Wtsi>/Anks6<tm1b(KOMP)Wtsi>
- Sar1b: Sar1b<tm1a(EUCOMM)Wtsi>/Sar1b<tm1a(EUCOMM)Wtsi>
- Sacs: Sacs<em1(IMPC)Tcp>/Sacs<em1(IMPC)Tcp>
- Polr3a: Polr3a<em2(IMPC)Tcp>/Polr3a<em2(IMPC)Tcp>
- Pitrm1: Pitrm1<tm1a(KOMP)Wtsi>/Pitrm1<tm1a(KOMP)Wtsi>
- Snrnp70 (small nuclear ribonucleoprotein 70 (U1)): Snrnp70<em1(IMPC)Bay>/Snrnp70<em1(IMPC)Bay>
- Tmem147 (transmembrane protein 147): Tmem147<em1(IMPC)J>/Tmem147<em1(IMPC)J>
- Ttc7b: Ttc7b<em1(IMPC)J>/Ttc7b<em1(IMPC)J>
- Alad: Alad<em1(IMPC)Tcp>/Alad<em1(IMPC)Tcp>
- Ankrd52: Ankrd52<em1(IMPC)J>/Ankrd52<em1(IMPC)J>
- Znhit1: Znhit1<em1(IMPC)J>/Znhit1<em1(IMPC)J>
- Crim1: Crim1<em1(IMPC)Wtsi>/Crim1<em1(IMPC)Wtsi>
- Eif2b3: Eif2b3<tm1b(EUCOMM)Hmgu>/Eif2b3<tm1b(EUCOMM)Hmgu>
- Septin2: Septin2<em1(IMPC)Tcp>/Septin2<em1(IMPC)Tcp>
- Alg8: Alg8<em1(IMPC)J>/Alg8<em1(IMPC)J>
- Ift54: Traf3ip1<em1(IMPC)Bay>/Traf3ip1<em1(IMPC)Bay>
- Pdhb: Pdhb<em1(IMPC)Bay>/Pdhb<em1(IMPC)Bay>
- Mecom: Mecom<em1(IMPC)J>/Mecom<em1(IMPC)J>
- Cog7: Cog7<tm1b(EUCOMM)Hmgu>/Cog7<tm1b(EUCOMM)Hmgu>
- Tsc1 (TSC complex subunit 1): Tsc1<em1(IMPC)Ccpcz>/Tsc1<em1(IMPC)Ccpcz>
- Flnc: Flnc<em1(IMPC)Bay>/Flnc<em1(IMPC)Bay>
- Tomm20 (translocase of outer mitochondrial membrane 20): Tomm20<em1(IMPC)J>/Tomm20<em1(IMPC)J>
- Dhx33: Dhx33<tm1b(KOMP)Wtsi>/Dhx33<tm1b(KOMP)Wtsi>
- Gabarapl2: Gabarapl2<tm1b(EUCOMM)Hmgu>/Gabarapl2<tm1b(EUCOMM)Hmgu>
- Lin9: Lin9<tm1.2Sgau>/Lin9<tm1.2Sgau> PMID:20404087
- Ska2: Ska2<tm1b(KOMP)Wtsi>/Ska2<tm1b(KOMP)Wtsi>
- Ptk7: Ptk7<tm1b(EUCOMM)Hmgu>/Ptk7<tm1b(EUCOMM)Hmgu>
- Sptssa: Sptssa<tm1b(KOMP)Wtsi>/Sptssa<tm1b(KOMP)Wtsi>
- Scn4a (sodium channel, voltage-gated, type IV, alpha): Scn4a<tm2b(KOMP)Wtsi>/Scn4a<tm2b(KOMP)Wtsi>
- Fam204a (family with sequence similarity 204, member A): Fam204a<em1(IMPC)J>/Fam204a<em1(IMPC)J>
- Fscn1: Fscn1<tm1.1(KOMP)Vlcg>/Fscn1<tm1.1(KOMP)Vlcg>
- Cog8: Cog8<em1(IMPC)J>/Cog8<em1(IMPC)J>
- Cfl1: Cfl1<Gt(OST252839)Lex>/Cfl1<Gt(OST252839)Lex>
- B4galt5: B4galt5<Gt(OST202518)Lex>/B4galt5<Gt(OST202518)Lex>; B4galt5<em1(IMPC)Tcp>/B4galt5<em1(IMPC)Tcp>
- l4Jus4: l4Jus4/l4Jus4 PMID:16466971
- Serf2: Serf2<tm1b(EUCOMM)Hmgu>/Serf2<tm1b(EUCOMM)Hmgu>
- Exoc4: Exoc4<em1(IMPC)J>/Exoc4<em1(IMPC)J>
- Ppme1: Ppme1<em1(IMPC)Rbrc>/Ppme1<em1(IMPC)Rbrc>
- Pthlh: Pthlh<tm1a(KOMP)Wtsi>/Pthlh<tm1a(KOMP)Wtsi>
- Kif1b: Kif1b<tm1b(KOMP)Wtsi>/Kif1b<tm1b(KOMP)Wtsi>
- Frs2: Frs2<tm1b(EUCOMM)Wtsi>/Frs2<tm1b(EUCOMM)Wtsi>
- Pmpcb: Pmpcb<tm1b(EUCOMM)Hmgu>/Pmpcb<tm1b(EUCOMM)Hmgu>
- Slc30a2: Slc30a2<em1(IMPC)Tcp>/Slc30a2<em1(IMPC)Tcp>
- Hdac2 (histone deacetylase 2): Hdac2<em1(IMPC)Kmpc>/Hdac2<em1(IMPC)Kmpc>
- Tcf21: Tcf21<em1(IMPC)Mbp>/Tcf21<em1(IMPC)Mbp>
- Igf2bp1: Igf2bp1<em1(IMPC)J>/Igf2bp1<em1(IMPC)J>
- Ddx46: Ddx46<em1(IMPC)Tcp>/Ddx46<em1(IMPC)Tcp>
- Zfp148: Zfp148<tm1b(EUCOMM)Hmgu>/Zfp148<tm1b(EUCOMM)Hmgu>
- Atxn10: Atxn10<tm1b(KOMP)Wtsi>/Atxn10<tm1b(KOMP)Wtsi>
- Celf4: Celf4<tm1a(EUCOMM)Wtsi>/Celf4<tm1a(EUCOMM)Wtsi>
- Crls1: Crls1<tm1a(EUCOMM)Wtsi>/Crls1<tm1a(EUCOMM)Wtsi>
- Zfp281: Zfp281<em1(IMPC)Mbp>/Zfp281<em1(IMPC)Mbp>
- Olig2: Olig2<tm1Rth>/Olig2<tm1Rth> PMID:11955448
- Crispld2: Crispld2<tm1.1(KOMP)Vlcg>/Crispld2<tm1.1(KOMP)Vlcg>
- Cxcr4: Cxcr4<em1(IMPC)Mbp>/Cxcr4<em1(IMPC)Mbp>
- Lgr5: Lgr5<em1(IMPC)Kmpc>/Lgr5<em1(IMPC)Kmpc>
- Tedc2: Tedc2<em1(IMPC)J>/Tedc2<em1(IMPC)J>
- Gpcpd1: Gpcpd1<em1(IMPC)Tcp>/Gpcpd1<em1(IMPC)Tcp>
- Prune1: Prune1<tm1.1(KOMP)Vlcg>/Prune1<tm1.1(KOMP)Vlcg>
- Cnot10: Cnot10<em1(IMPC)J>/Cnot10<em1(IMPC)J>
- Fbxo42: Fbxo42<em1(IMPC)J>/Fbxo42<em1(IMPC)J>
- Cstf1: Cstf1<em1(IMPC)J>/Cstf1<em1(IMPC)J>
- Dnm1: Dnm1<tm1.1(KOMP)Vlcg>/Dnm1<tm1.1(KOMP)Vlcg>
- Eif4g1: Eif4g1<em1(IMPC)Hmgu>/Eif4g1<em1(IMPC)Hmgu>
- Cdc16: Cdc16<em1(IMPC)Bay>/Cdc16<em1(IMPC)Bay>
- Ascc2: Ascc2<tm1a(EUCOMM)Wtsi>/Ascc2<tm1a(EUCOMM)Wtsi>; Ascc2<tm1b(EUCOMM)Wtsi>/Ascc2<tm1b(EUCOMM)Wtsi>
- Tnnc1: Tnnc1<em1(IMPC)J>/Tnnc1<em1(IMPC)J>
- Cep83: Cep83<tm1.1(KOMP)Vlcg>/Cep83<tm1.1(KOMP)Vlcg>
- Dnm1l: Dnm1l<tm1b(KOMP)Wtsi>/Dnm1l<tm1b(KOMP)Wtsi>
- Wnt3: Wnt3<tm2a(EUCOMM)Wtsi>/Wnt3<tm2a(EUCOMM)Wtsi>
- Emc3: Emc3<tm1b(EUCOMM)Wtsi>/Emc3<tm1b(EUCOMM)Wtsi>
- Naa35: Naa35<em1(IMPC)J>/Naa35<em1(IMPC)J>
- Slit2: Slit2<em1(IMPC)Mbp>/Slit2<em1(IMPC)Mbp>
- Alas1: Alas1<em1(IMPC)Mbp>/Alas1<em1(IMPC)Mbp>
- Tasor: Tasor<em1(IMPC)Ccpcz>/Tasor<em1(IMPC)Ccpcz>
- Smad7: Smad7<tm1.2Ink>/Smad7<tm1.2Ink> PMID:20354004
- Cyb5b (cytochrome b5 type B): Cyb5b<tm1b(EUCOMM)Hmgu>/Cyb5b<tm1b(EUCOMM)Hmgu>
- Sart1: Sart1<tm1.1(KOMP)Vlcg>/Sart1<tm1.1(KOMP)Vlcg>
- Ngdn: Ngdn<tm1b(EUCOMM)Wtsi>/Ngdn<tm1b(EUCOMM)Wtsi>
- Rps12: Rps12<em1(IMPC)Mbp>/Rps12<em1(IMPC)Mbp>
- Gpx3: Gpx3<tm1b(KOMP)Wtsi>/Gpx3<tm1b(KOMP)Wtsi>
- C1d: C1d<em1(IMPC)H>/C1d<em1(IMPC)H>
- Tiprl: Tiprl<tm1.1(KOMP)Vlcg>/Tiprl<tm1.1(KOMP)Vlcg>
- Sema3d: Sema3d<tm1b(KOMP)Wtsi>/Sema3d<tm1b(KOMP)Wtsi>
- Rbsn: Rbsn<tm1a(EUCOMM)Wtsi>/Rbsn<tm1a(EUCOMM)Wtsi>
- Fgf8 (fibroblast growth factor 8): Fgf8<tm1b(KOMP)Wtsi>/Fgf8<tm1b(KOMP)Wtsi>
- Eif3f: Eif3f<em1(IMPC)Hmgu>/Eif3f<em1(IMPC)Hmgu>
- Actr5: Actr5<tm2b(EUCOMM)Wtsi>/Actr5<tm2b(EUCOMM)Wtsi>
- Pip5k1c: Pip5k1c<tm1b(KOMP)Wtsi>/Pip5k1c<tm1b(KOMP)Wtsi>
- Bckdha: Bckdha<em1(IMPC)Tcp>/Bckdha<em1(IMPC)Tcp>
- Atp6v0e2: Atp6v0e2<em1(IMPC)Bay>/Atp6v0e2<em1(IMPC)Bay>
- Ppp4r2: Ppp4r2<tm2b(EUCOMM)Hmgu>/Ppp4r2<tm2b(EUCOMM)Hmgu>
- Ptpn12: Ptpn12<tm1b(NCOM)Mfgc>/Ptpn12<tm1b(NCOM)Mfgc>
- Gcn1: Gcn1<em1(IMPC)J>/Gcn1<em1(IMPC)J>
- Scrib: Scrib<tm1b(NCOM)Mfgc>/Scrib<tm1b(NCOM)Mfgc>
- Ddx21: Ddx21<em1(IMPC)Bay>/Ddx21<em1(IMPC)Bay>
- Dap3: Dap3<em1(IMPC)J>/Dap3<em1(IMPC)J>
- Pam: Pam<em1(IMPC)Hmgu>/Pam<em1(IMPC)Hmgu>
- Det1: Det1<em1(IMPC)Bay>/Det1<em1(IMPC)Bay>
- Mcmbp: Mcmbp<em1(IMPC)J>/Mcmbp<em1(IMPC)J>
- Ackr3: Ackr3<tm2b(EUCOMM)Wtsi>/Ackr3<tm2b(EUCOMM)Wtsi>
- Fis1: Fis1<tm1b(EUCOMM)Hmgu>/Fis1<tm1b(EUCOMM)Hmgu>
- Kif5a: Kif5a<tm1b(EUCOMM)Wtsi>/Kif5a<tm1b(EUCOMM)Wtsi>
- Gjb3 (gap junction protein, beta 3): Gjb3<tm1.1(KOMP)Vlcg>/Gjb3<tm1.1(KOMP)Vlcg>
- Wdr81: Wdr81<em1(IMPC)J>/Wdr81<em1(IMPC)J>
- Morc3: Morc3<tm1b(EUCOMM)Hmgu>/Morc3<tm1b(EUCOMM)Hmgu>
- Aasdhppt: Aasdhppt<tm1.1(KOMP)Vlcg>/Aasdhppt<tm1.1(KOMP)Vlcg>
- Psmd13: Psmd13<em1(IMPC)J>/Psmd13<em1(IMPC)J>
- Smg6: Smg6<em1(IMPC)Mbp>/Smg6<em1(IMPC)Mbp>
- Actc1: Actc1<em1(IMPC)Mbp>/Actc1<em1(IMPC)Mbp>
- Phf6: Phf6<tm1b(EUCOMM)Wtsi>/Phf6<tm1b(EUCOMM)Wtsi>
- Dsc3: Dsc3<tm1b(EUCOMM)Wtsi>/Dsc3<tm1b(EUCOMM)Wtsi>
- Opa1: Opa1<em1(IMPC)Bay>/Opa1<em1(IMPC)Bay>
- Fubp1 (far upstream element (FUSE) binding protein 1): Fubp1<em1(IMPC)Mbp>/Fubp1<em1(IMPC)Mbp>
- Arhgef18: Arhgef18<tm1b(KOMP)Mbp>/Arhgef18<tm1b(KOMP)Mbp>
- Wars1: Wars1<tm1b(EUCOMM)Hmgu>/Wars1<tm1b(EUCOMM)Hmgu>
- Lsg1: Lsg1<em1(IMPC)Bay>/Lsg1<em1(IMPC)Bay>
- Pfdn5: Pfdn5<tm1b(EUCOMM)Wtsi>/Pfdn5<tm1b(EUCOMM)Wtsi>
- Nedd4: Nedd4<Gt(XA209)Byg>/Nedd4<Gt(XA209)Byg> PMID:18812566; Nedd4<Gt(XB398)Byg>/Nedd4<Gt(XB398)Byg> PMID:18812566; Nedd4<tm2b(EUCOMM)Hmgu>/Nedd4<tm2b(EUCOMM)Hmgu>
- Aebp1: Aebp1<tm1.1(KOMP)Wtsi>/Aebp1<tm1.1(KOMP)Wtsi>
- Prps1: Prps1<tm1b(EUCOMM)Wtsi>/Prps1<tm1b(EUCOMM)Wtsi>
- Ssbp1: Ssbp1<tm1a(KOMP)Wtsi>/Ssbp1<tm1a(KOMP)Wtsi>
- Mat2a: Mat2a<tm1b(EUCOMM)Hmgu>/Mat2a<tm1b(EUCOMM)Hmgu>
- Dlx3: Dlx3<em1(IMPC)Mbp>/Dlx3<em1(IMPC)Mbp>
- Gba1: Gba1<em1(IMPC)H>/Gba1<em1(IMPC)H>
- Ctc1: Ctc1<tm1b(KOMP)Wtsi>/Ctc1<tm1b(KOMP)Wtsi>
- Drd5: Drd5<tm1.2Stl>/Drd5<tm1.2Stl> PMID:24843151
- Med17 (mediator complex subunit 17): Med17<tm1b(EUCOMM)Hmgu>/Med17<tm1b(EUCOMM)Hmgu>
- Uso1: Uso1<em1(IMPC)Bay>/Uso1<em1(IMPC)Bay>
- Bud23: Bud23<em2(IMPC)H>/Bud23<em2(IMPC)H>
- Atp1b1: Atp1b1<em1(IMPC)Mbp>/Atp1b1<em1(IMPC)Mbp>
- Thap1: Thap1<em1(IMPC)J>/Thap1<em1(IMPC)J>
- Nxn: Nxn<tm1b(EUCOMM)Wtsi>/Nxn<tm1b(EUCOMM)Wtsi>; Nxn<em1(IMPC)J>/Nxn<em1(IMPC)J>; Nxn<em1(IMPC)Mbp>/Nxn<em1(IMPC)Mbp>; 1 more
- Pard3: Pard3<tm1b(KOMP)Wtsi>/Pard3<tm1b(KOMP)Wtsi>
- Ect2: Ect2<tm1b(EUCOMM)Wtsi>/Ect2<tm1b(EUCOMM)Wtsi>
- Lum: Lum<tm1.1(KOMP)Vlcg>/Lum<tm1.1(KOMP)Vlcg>
- Psmf1: Psmf1<tm1b(EUCOMM)Hmgu>/Psmf1<tm1b(EUCOMM)Hmgu>
- Dhx30: Dhx30<tm1.1(KOMP)Vlcg>/Dhx30<tm1.1(KOMP)Vlcg>
- Bltp2: Bltp2<em1(IMPC)J>/Bltp2<em1(IMPC)J>
- Krt14 (keratin 14): Krt14<tm1.1(KOMP)Vlcg>/Krt14<tm1.1(KOMP)Vlcg>
- Psmc2: Psmc2<tm1b(EUCOMM)Hmgu>/Psmc2<tm1b(EUCOMM)Hmgu>
- Atp6v1e1: Atp6v1e1<em1(IMPC)Rbrc>/Atp6v1e1<em1(IMPC)Rbrc>
- Puf60: Puf60<em1(IMPC)Bay>/Puf60<em1(IMPC)Bay>
- Nfatc1 (nuclear factor of activated T cells, cytoplasmic, calcineurin dependent 1): Nfatc1<em1(IMPC)Bay>/Nfatc1<em1(IMPC)Bay>
- Polr1d: Polr1d<em1(IMPC)J>/Polr1d<em1(IMPC)J>
- Bloc1s2: Bloc1s2<tm1.1(KOMP)Mbp>/Bloc1s2<tm1.1(KOMP)Mbp>
- Prpf39: Prpf39<em1(IMPC)Tcp>/Prpf39<em1(IMPC)Tcp>
- Ykt6 (YKT6 v-SNARE homolog (S. cerevisiae)): Ykt6<em1(IMPC)J>/Ykt6<em1(IMPC)J>
